Organism: Candida parapsilosis CDC317
Source: Gene Ontology annotations
Aspect: molecular function
Evidence codes: IEA electronic annotation

Genes annotated directly: enables, IEA (69):
GRF10, CAT8, CPAR2_405270, ZCF21, ARG83, CPAR2_602060, UPC2, CTA7, MRR1, CPAR2_700900, CPAR2_107840, ZCF23, ZCF11, ZCF13, DAL81, AHR1, CPAR2_210620, ZCF3, TEA1, ZNC1, ZCF10, ECM22, CPAR2_503620, FGR27, LYS143,
CPAR2_405260, CPAR2_805700, LEU3, UME6, STB5, ZCF17, SEF2, RGT1, SUC1, ZCF20, ZCF9, CPAR2_302900, UME7, ZCF31, SUT1, LYS144, UGA3, LYS14, TAC1, CTF1, ZCF29, CPAR2_501570, ZCF35, PUT3, ASG1,
CPAR2_102000, CWT1, CPAR2_401970, WOR2, CPAR2_501290, FCR1, SEF1, ARG81, CPAR2_704370, ZCF8, YOX1, WAR1, HAL9, ZCF27, ZCF19, CPAR2_401480, ZCF16, ZCF30, ZCF38

Further genes annotated to more specific terms (6):
CAP1 CGA1 HAP3 RFX1 SKN7 SWI6

GO term: DNA-binding transcription factor activity, RNA polymerase II-specific
A DNA-binding transcription factor activity that modulates the transcription of specific gene sets transcribed by RNA polymerase II.
Identifier: GO:0000981
Synonyms: RNA polymerase II transcription factor activity, sequence-specific DNA binding; RNA polymerase II transcription factor activity, sequence-specific transcription regulatory region DNA binding; sequence-specific DNA binding RNA polymerase II transcription factor activity
Parent terms: is a DNA-binding transcription factor activity
Child terms with annotated genes: DNA-binding transcription activator activity, RNA polymerase II-specific (7)
